Set: CASP1
Organism: Homo sapiens
Source: Harmonizome dataset MSigDB Cancer Gene Co-expression Modules
Set type: co-expressed gene
Association: gene-gene associations by co-expression of genes across collections of microarray samples
Measurement: gene expression by microarray or RNA-seq
caspase 1, apoptosis-related cysteine peptidase. This gene encodes a protein which is a member of the cysteine-aspartic acid protease (caspase) family. Sequential activation of caspases plays a central role in the execution-phase of cell apoptosis. Caspases exist as inactive proenzymes which undergo proteolytic processing at conserved aspartic residues to produce 2 subunits, large and small, that dimerize to form the active enzyme. This gene was identified by its ability to proteolytically cleave and activate the inactive precursor of interleukin-1, a cytokine involved in the processes such as inflammation, septic shock, and wound healing. This gene has been shown to induce cell apoptosis and may function in various developmental stages. Studies of a similar gene in mouse suggest a role in the pathogenesis of Huntington disease. Alternative splicing results in transcript variants encoding distinct isoforms. [provided by RefSeq, Mar 2012] (NCBI Entrez Gene Database, 834)
Link: http://www.broadinstitute.org/gsea/msigdb/cards/GNF2_CASP1

Genes (111):
ACAP2, ADA2, AIF1, AOAH, AP1S2, APOBEC3A, ARPC1B, ARRB2, BST1, CASP1, CCR1, CD1D, CD302, CD33, CD44, CD86, CFP, CHST15, CLEC4A, CMTM6, CNPY3, COTL1, CPPED1, CPVL, CSGALNACT2,
CTSS, CYBB, DAZAP2, DPEP2, DUSP1, EVI2A, EVI2B, FBXL5, FCER1G, FCN1, FES, FGL2, FGR, FKBP15, FMNL1, GABARAP, GMFG, GMIP, HCK, HCLS1, HK3, HSD17B11, IER2, IFNGR1, IGSF6,
IL10RA, IQGAP1, ITGAM, ITGB2, JUNB, KRR1, LILRA1, LILRA2, LILRA6, LILRB1, LILRB2, LILRB3, LST1, MAFB, MAP3K3, MCL1, MFSD1, MNDA, MS4A6A, MX2, MYD88, MYO1F, NAAA, NAIP, NCF2,
NOD2, OTULINL, PECAM1, PILRA, PLBD1, PLCB2, PLSCR1, PPT1, PRKCD, PSAP, PSTPIP1, PYCARD, RAB5IF, RGS2, RHOG, RIN3, S100A4, SAMHD1, SELL, SH3BGRL3, SKAP2, STX11, TBXAS1, TCIRG1, THEMIS2,
TKT, TLR2, TLR8, TMEM127, TNFAIP2, TNFRSF1B, TYMP, TYROBP, USP3, VNN1, ZDHHC7
